# hsa-miR-454-3p (part 2 of 2)

Organism: Homo sapiens
Source: DIANA-TarBase v9

Targets supported by HITS-CLIP, continued:
PUS7L, CCDC137, TAF11, EIF4A1, PHKG2, PLSCR4, FOXC2, SCP2, COMMD3-BMI1, CDK2, PLPPR1, CINP, TOM1L2, SAMTOR, EDC3, PTK2, ZRANB1, SORCS1, APCDD1, KHDRBS2, CNR1, ATG2B, SYT13, GALK2, MPZL3,
DNAAF5, TRAM1L1, ZC3H13, AP2A2, SPAST, CUZD1, PRKCI, ANKRD61, GDE1, JUNB, ATG13, CAP1, KIF24, PHLDB2, SLC6A15, SPPL2A, TRIM45, NCAPH, NCEH1, NOC3L, SLC4A4, SPOCK2, PANX1, RPS10, EP400,
STK33, GIGYF2, KDSR, SLC1A2, HSF2, G0S2, PRR16, CHRNA2, PYGO1, NTRK3, ZBTB18, ZW10, CHST1, PXDN, PGP, SCAF11, TRMU, LAMC1, DCK, CCDC92, KDELR1, COL11A1, ZNF493, RAPGEF2, PRRC2B,
NUDT21, UBE2G2, WWC2, JADE2, CMTR2, ATG4C, PARP2, COCH, EIF1B, GRM3, TANGO6, HSDL1, USP38, PUM1, MAST1, CENPQ, FNDC5, FOXG1, ATP6V1E1, TUT7, TGFBR1, SLC22A23, ENSG00000285839, SLBP, SLC25A6,
C7orf25, DDX50, ZNF445, SYNPO2L, ARPC5L, LINS1, CENPC, NPTX1, VIRMA, CDKL5, EPC1, TVP23B, RNF220, HSD17B11, VASH1, CUL7, RNF145, C11orf24, RSRC2, SARAF, CEP250, LMBRD1, STX7, MYO5C, CIT,
FAM3C, ADGRL4, ABTB3, ZNF414, ALDH3A2, DARS1, KDM4C, ING3, CRLF3, MSH2, STAC2, ERLIN2, DOCK5, FAM3A, RAB39B, STAT3, STK3, ANKRD36, CIAO1, ABCC9, NBL1, KRT80, SLC66A2, ZNF175, HPDL,
POC1B, EDN1, RFC5, SCLT1, ENSG00000256646, PAQR8, BTRC, NCAM1, CDC42BPG, ABCB9, LRRN3, MX1, DDX46, SMNDC1, AAAS, NINL, CPS1, CRTAP, TCP1, FAM193A, CAPNS1, GRHL2, COL12A1, MRPS28, AR,
SCMH1, TMEM47, KLHL23, GABBR1, MTIF3, JAM3, GALNT2, ADGRB3, WAPL, ACAT2, DCDC2, RRAGD, COL1A2, ZNF592, BDNF, FAM111A, PEMT, ZNF821, EMP1, UBXN4, KIF27, PHACTR2, CUL4A, UGT8, KHNYN,
EIF4E, KDELR3, TENM2, SUCLG1, TBPL1, BPTF, FBLN1, C1QL2, PIERCE1, RASSF1, PFKL, TTC9, SACK1D, PDGFC, CYBRD1, ESRRA, AOX1, PAK1, STIM1, NAA15, H2AC11, IBSP, HP1BP3, MPPED1, UBA3,
SLC29A1, ZNF106, ADGRG6, MGP, LMNB2, NSUN6, USB1, CAMK1D, ACKR1, CTNND2, HNRNPC, POLR2D, MRPL9, DIPK1B, SCAMP1, SEPTIN4, GMDS, DNAJC13, RRAGB, GJD3, MBD4, CDC40, CACNA2D1, DOK6, MT1G,
B3GALNT2, CNOT2, ENSG00000213204, MKNK1, SEZ6L2, PIK3CA, NDRG1, ETHE1, SOD2, PIK3C3, PKIA, HIBADH, KY, WDR35, ATG4B, MLLT3, LYAR, RAP1A, NUP93, GDI1, GPATCH11, SLC9A6, ALDH1A1, PON2, TOLLIP,
PCMTD1, LSM14A, CCDC191, ISCU, SLC22A15, CTTNBP2, EIF2B4, PRDM15, RPRD1A, FAM114A1, ANKRD34B, ROBO4, PKN2, ZPR1, ECI2, CASKIN2, CABLES2, UBA2, LAMA1, LIG3, ICAM2, PSMA3, CD302, ARF6, TMEM132A,
SLC66A3, SMARCA4, AUP1, MMS22L, ZNF211, ASB8, AMD1, STC1, SHISA2, NAP1L3, ZNHIT6, LTN1, SLU7, SRSF2, SFRP5, OTULIN, FAM78B, CARNMT1, DOP1A, ERLIN1, ARHGAP19-SLIT1, CCDC82, B4GALT6, ACACA, NR3C1,
DENND4C, COX17, PGAP4, NOVA1, CIART, NLRX1, KAT6A, CSK, MPPE1, KIF16B, SPRYD3, RBM8A, MR1, IL11RA, FAM76A, NPAS2, NFKB2, PCDHGC3, SF3B4, RBX1, ACSL5, PUS7, NFYA, LAMTOR3, SPTSSB,
SCYL3, CLCN4, GTF2A2, CNN3, EFR3A, TNFRSF1B, PLAA, SDK2, B3GALT5, LMBR1L, TRIM44, TRPM7, MARCHF6, GMPS, SSBP3, GNPTAB, FAM8A1, PGM2L1, TP53INP2, NCK2, PPM1D, SNX18, KLHL20, CAMK2N1, KLHDC3,
CCNF, ENSG00000267110, FRMD4A, PRDX3, ZNF146, ARHGAP36, ATXN10, MAPK8, TSPAN18, MTMR10, MLH3, GALNT3, COL14A1, NBAS, AMBRA1, MPV17, HMCN1, RNF180, BABAM1, CLSTN2, SOX6, NUP155, UBE4B, AUH, GABRG2,
TRERF1, H2AC4, CHERP, ANK2, PHYH, EID1, ZDHHC13, ABCC5, DNAJC5

Targets supported by HITS-CLIP, Luciferase Reporter Assay, PAR-CLIP, Western Blot, qPCR (1):
- SMAD4 (SMAD family member 4)

Targets supported by HITS-CLIP, PAR-CLIP (1779):
AARS1, AASDHPPT, ABCB7, ABCC4, ABCE1, ABCF2, ABHD18, ABHD8, ABL1, ABL2, ABRAXAS2, ACBD3, ACBD5, ACLY, ACSL4, ACTR1B, ACTR8, ACVR1, ACVR1C, ADAR, ADCY9, ADGRE2, ADIPOR2, ADNP, ADNP2,
ADORA2B, AFF1, AFF3, AFF4, AFG3L2, AGAP1, AGFG1, AGL, AGO1, AGO3, AHCTF1, AKAP1, AKAP11, ALDH5A1, ALDH9A1, ALG13, ALKBH5, ALS2, ALYREF, AMER1, AMFR, AMIGO1, AMOTL1, ANAPC16, ANGEL1,
ANGEL2, ANKFY1, ANKH, ANKHD1-EIF4EBP3, ANKIB1, ANKRD11, ANKRD13C, ANKRD17, ANKRD28, ANKRD40, ANKRD44, ANKRD50, ANKRD52, ANLN, ANO10, ANO6, ANTXR2, AP1G1, AP3B1, AP3D1, AP4E1, APBB2, APH1A, APMAP, ARAP2,
ARF4, ARFGEF2, ARFGEF3, ARHGAP1, ARHGAP12, ARHGAP35, ARHGAP5, ARHGEF12, ARHGEF9, ARID3A, ARID4B, ARID5B, ARK2N, ARL4A, ARL4C, ARL6IP1, ARL6IP5, ARL8B, ARLN, ARMCX2, ARPC2, ARRDC4, ASAP1, ASB6, ASCC3,
ASF1A, ASH1L, ASPH, ASPNAT, ASXL1, ATAD2B, ATF1, ATG4D, ATG9A, ATIC, ATL1, ATL2, ATMIN, ATP11A, ATP11B, ATP11C, ATP1A1, ATP1B1, ATP2A2, ATP2B1, ATP2C1, ATP5F1A, ATP5F1B, ATP5F1E, ATP5MK,
ATP6V0D1, ATP6V0E1, ATP6V1C1, ATP8B2, ATP9A, ATR, ATRX, ATXN1, ATXN7L1, ATXN7L3B, AURKB, AZI2, B2M, B4GALT2, B4GALT5, BAG2, BAG6, BAHCC1, BAHD1, BAZ1B, BAZ2A, BAZ2B, BBC3, BBX, BCAT1,
BCL11B, BCL2, BCL2L1, BCL2L2, BCL9L, BECN1, BICD2, BICRA, BICRAL, BIRC5, BIRC6, BLOC1S4, BLTP1, BLTP2, BMI1, BMP1, BMP2K, BMP8B, BNIP2, BRAF, BRD2, BRK1, BRWD3, BSN, BTBD3,
BTBD7, BTF3, BTF3L4, BTG1, BUB3, BYSL, C11orf96, C21orf91, C2orf68, C5orf24, C6orf120, C6orf89, C8orf76, CABIN1, CACNB2, CACUL1, CACYBP, CADM2, CALM1, CAMSAP3, CAMTA2, CAND1, CANX, CAPRIN1, CAPZA1,
CAPZB, CASP2, CASZ1, CBFA2T2, CBLL1, CBX5, CBX6, CCDC126, CCDC142, CCDC6, CCDC71L, CCDC88A, CCNA2, CCNB1, CCND1, CCND2, CCNDBP1, CCNY, CCP110, CCSER2, CCT2, CCT6A, CCT7, CD109, CD2BP2,
CD44, CD46, CD47, CD63, CDC27, CDC37, CDC42, CDC42BPA, CDC42SE2, CDC50A, CDC5L, CDCA2, CDCA7, CDH1, CDIN1, CDK1, CDK12, CDK16, CDK17, CDK19, CDK5R1, CDKN1A, CDS1, CDS2, CDV3,
CDYL2, CEBPG, CELF1, CELF3, CELSR2, CELSR3, CENPO, CEP120, CEP350, CEP55, CEP57, CEP85L, CEP97, CEPT1, CFLAR, CHD2, CHD4, CHD5, CHD6, CHEK2, CHIC1, CHML, CHMP1B, CHMP3, CHMP4B,
CHST15, CKAP2, CKAP5, CKLF, CLCN3, CLCN5, CLIC4, CLIP2, CLOCK, CLP1, CLPB, CLSTN3, CLTC, CLU, CMTM7, CMYA5, CNEP1R1, CNIH1, CNIH4, CNOT4, CNOT6, CNOT8, CNOT9, COBL, COL18A1,
COL4A2, COL5A1, COPB1, COPS2, COPS4, CORO1A, COX10, COX20, COX5A, CPD, CPEB1, CPEB2, CPEB3, CPEB4, CPNE2, CPNE3, CPSF1, CPSF6, CPT2, CRAMP1, CREB1, CREB3L2, CREBBP, CREBRF, CRNKL1,
CRTC3, CSF1, CSTB, CTCF, CTNND1, CTPS1, CTSA, CUX1, CXorf38, CYB5R4, CYTH3, CZIB, DAD1, DAG1, DAP3, DCAF10, DCAF8, DCBLD2, DCLRE1B, DCP1A, DCP2, DCPS, DCTN4, DCUN1D1, DCUN1D3,
DDI2, DDR1, DDX21, DDX23, DDX24, DDX42, DDX54, DDX6, DDX60, DDX60L, DEDD, DEGS1, DENND4B, DEPDC1, DGKE, DGKH, DHCR24, DHX15, DHX30, DHX33, DHX8, DHX9, DIAPH1, DICER1, DLD,
DLG5, DLGAP1, DMKN, DNAJA2, DNAJA3, DNAJC11, DNAJC14, DNAJC15, DNM1L, DNM2, DNMT1, DOCK4, DOT1L, DPH1, DPH5, DPP8, DPYSL3, DSC2, DSEL, DSG2, DST, DSTYK, DTL, DUSP14, DUSP16,
DUSP19, DUSP28, DUSP8, DYNC1H1, DYNLL1, DYNLL2, DYRK1A, DYRK1B, DYRK2, E2F1, E2F3, E2F5, E2F7, E2F8, ECHDC1, EDA2R, EDC4, EDEM1, EDRF1, EEA1, EEF2, EEIG1, EGFR, EHD1, EIF2A,
EIF2B1, EIF2S2, EIF3F, EIF3J, EIF4E2, EIF4E3, EIF4EBP2, EIF4G2, EIF5, EIF5B, ELF4, ELK4, ELL2, ELMOD2, ELOVL5, ELOVL6, EMC8, EMP2, ENAH, ENO1, ENPP4, ENPP5, ENSG00000198211, ENSG00000254692, ENTPD4,
ENTREP3, EOGT, EP300, EPB41L1, EPDR1, EPG5, EPHA2, EPM2AIP1, EPN2, EPRS1, EPS15, EPS15L1, ERBB3, ERCC4, EREG, ERF, ERMP1, ERO1B, ERP44, ESR1, ETNK1, ETV3, ETV5, EXOC2, EXOC5,
EXOC6, EZH1, EZR, F11R, FAABTP, FAF2, FAM120A, FAM120C, FAM135A, FAM13B, FAM161A, FAM168B, FAM216A, FAM217B, FAM43A, FAM53B, FAM91A1, FANCA, FANCF, FAR1, FASN, FASTKD3, FASTKD4, FAT1, FBL,
FBN1, FBXL20, FBXO11, FBXO21, FBXO28, FBXO3, FBXW11, FBXW2, FDPS, FEM1A, FEM1B, FERMT2, FGF2, FHIP2A, FKBP15, FKBP5, FKTN, FLNA, FLNC, FLOT1, FLOT2, FMNL2, FMNL3, FMR1, FNBP1,
FNBP4, FNDC3B, FNIP1, FOS, FOSL2, FOXF2, FOXN2, FOXP1, FRG1, FRMD6, FRS2, FRY, FRYL, FRZB, FSTL5, FUCA2, FYCO1, FYN, FZD3, FZD4, FZD5, FZD6, G2E3, G3BP2, GAA,
GABPB1, GADD45A, GALNT6, GALNT7, GAN, GAPVD1, GAREM1, GAS2L3, GATA3, GATAD2B, GATC, GBF1, GCNT4, GDF15, GET4, GFPT1, GGA1, GIPC1, GIT2, GLCE, GLIS2, GLS, GMFB, GMIP, GMNN,
GNA12, GNAI1, GNAI2, GNB1, GNB2, GNE, GNPNAT1, GOLGA2, GOLPH3, GOLT1B, GOPC, GPATCH8, GPCPD1, GPM6A, GPR107, GPR27, GPR63, GPRC5A, GRAMD1B, GRB10, GREB1L, GRK2, GRK3, GRN, GRPEL1,
GRSF1, GSK3B, GSPT1, GSTM3, GTF2A1, GTF2H1, GTF3C2, GTF3C3, GTF3C4, GTPBP10, GUCY1B1, H4C8, HACD3, HADHA, HADHB, HBP1, HCCS, HCFC1, HCFC2, HDAC4, HEATR1, HEATR5A, HECTD1, HECTD4, HECW2,
HEG1, HELZ, HELZ2, HERC2, HERC4, HERPUD1, HEXA, HGH1, HHEX, HIF1A, HIPK1, HIPK2, HIPK3, HIRA, HIVEP1, HIVEP2, HIVEP3, HK1, HLA-B, HM13, HMBOX1, HMCES, HMGA2, HMGCS1, HNRNPA0,
HNRNPDL, HNRNPF, HNRNPLL, HNRNPM, HNRNPR, HNRNPUL1, HOXC8, HPCAL1, HPS3, HSP90AA1, HSPA13, HSPA4, HSPA4L, HSPG2, HTATSF1, HUWE1, IARS2, ICMT, IDE, IDH1, IER3IP1, IER5L, IFRD2, IFT140, IFT22,
IFT57, IFT88, IGF1R, IGF2R, IGSF3, IKZF2, IKZF4, IL6R, IL6ST, ILF3, IMMT, IMPDH1, ING2, INO80, INO80D, INPP4A, INSIG1, IPMK, IPO5, IPO9, IPPK, IREB2, IRF2BP2, IRF2BPL, IRF9,
IRX4, ISG20L2, ITGA2, ITGA5, ITGA6, ITGB4, ITGB8, ITPK1, ITPR1, ITPRID2, ITPRIPL2, ITSN2, JADE1, JADE3, JAG2, JAK1, JARID2, JMY, JPT2, JTB, KANSL1, KAT5, KBTBD2, KBTBD6, KCMF1,
KCNH5, KCNN2, KCNN3, KCNQ2, KCNQ5, KCTD13, KCTD20, KCTD3, KDM3B, KDM5A, KDM5B, KDM5C, KIAA0040, KIAA0319L, KIAA1191, KIAA1549, KIAA1671, KIF11, KIF13A, KIF13B, KIF1B, KIF5A, KLC2, KLF10, KLF2,
KLF3, KLF5, KLF6, KLF7, KLHL3, KLHL36, KLHL5, KMT2A, KMT2B, KMT2C, KMT2D, KNL1, KNTC1, KPNA1, KPNA4, KPNA6, KPNB1, KRAS, KRR1, LAMA5, LAMB2, LAMB3, LAMP2, LAPTM4A, LARGE1,
LARP4, LARP4B, LATS1, LCLAT1, LCOR, LCORL, LDAF1, LDAH, LDLR, LDLRAD3, LDLRAD4, LGALSL, LIFR, LIMK1, LIN54, LIPA, LLGL2, LMBR1, LMLN, LMNB1, LMO4, LNPEP, LNPK, LOC112694756, LOC128125822,
LONRF1, LONRF3, LPGAT1, LPP, LRATD2, LRBA, LRP1, LRP11, LRP8, LRPPRC, LRRC40, LRRC47, LRRC58, LRRC59, LRRC8B, LRRTM4, LSM14B, LTBP1, LTBP4, LUZP1, LYRM4, LZIC, M6PR, MACIR, MACROH2A1,
MAD2L1, MAF1, MAFF, MAFG, MAIP1, MAL2, MALSU1, MAML1, MAN1C1, MANBAL, MAP1B, MAP2K1, MAP3K2, MAP3K21, MAP3K3, MAP3K9, MAP4, MAP4K5, MAPK1, MAPK6, MAPKAP1, MAPKAPK5, MAPRE1, MAPRE3, MARCHF1,
MARCHF3, MARCHF5, MARK2, MARK3, MARS1, MARS2, MARVELD1, MAST2, MAT2B, MB21D2, MBD2, MBNL2, MBNL3, MBOAT7, MBTPS2, MC1R, MCM3, MCM4, MCM7, MCOLN3, MDFIC, MDM4, ME2, MED1, MED12,
MED13, MED13L, MED14, MED17, MED18, MED23, MED28, MEST, MET, MEX3D, MFAP1, MFHAS1, MFSD6, MGA, MGAT3, MGAT4B, MICU1, MIER1, MIER2, MIER3, MIGA1, MIGA2, MKI67, MKLN1, MKNK2,
MLEC, MLLT6, MMD, MMGT1, MMS19, MNT, MOB1A, MOCOS, MORF4L1, MORF4L2, MPRIP, MPV17L2, MRPL19, MRPL28, MRPL42, MRPS30, MRPS35, MRTFB, MSANTD4, MT-CYB, MTARC1, MTCH2, MTCL2, MTF2, MTFR1,
MTLN, MTMR1, MTMR12, MTMR3, MTMR4, MTMR6, MTMR9, MTPN, MTRFR, MTRR, MUC5AC, MYADM, MYB, MYBBP1A, MYCBP2, MYH10, MYH9, MYO10, MYO18A, MYO1E, MYO5A, MYO5B, MYO9B, MYORG, NAA25,
NAA30, NAA50, NAB1, NACC2, NAPEPLD, NAV1, NCBP1, NCKAP1, NCOA2, NCOA3, NCOR1, NCS1, NDC1, NDRG3, NDUFA7, NDUFAF6, NDUFS1, NDUFV2, NEK7, NEK9, NELFB, NELFCD, NEMP1, NET1, NF1,
NFAT5, NFATC2IP, NFE2L2, NFIL3, NFIX, NFKB1, NFYC, NHLRC2, NIN, NIPA1, NIPAL3, NIPBL, NLGN1, NME6, NMT1, NOB1, NOC2L, NOLC1, NOTCH2, NPAT, NPC1, NPDC1, NPEPL1, NPEPPS, NPLOC4,
NPTN, NR1D2, NR2C2, NR2F2, NR6A1, NRARP, NRAS, NRBF2, NRBP1, NRIP1, NRM, NRP1, NSD1, NSD3, NT5DC3, NT5E, NUCKS1, NUDT12, NUDT3, NUMB, NUP153, NUP188, NUP205, NUP210, NUP50,
NUP58, NUP85, NUP98, NUS1, OAS3, OGA, OGFRL1, ONECUT2, OPA1, ORC1, ORC6, ORMDL1, OSBP, OSMR, OTUD1, OTUD3, OTUD7B, PABPN1, PAFAH1B1, PAFAH1B2, PAFAH1B3, PAICS, PANK3, PAPOLA, PATL1,
PCDH1, PCDHB4, PCLO, PCM1, PCMT1, PCNA, PCNP, PDCD4, PDE4B, PDE4D, PDE4DIP, PDE7A, PDIA3, PDIK1L, PDPR, PDXK, PDZD11, PDZD8, PEA15, PEAK1, PEG10, PELI1, PES1, PEX26, PEX5L,
PGAP6, PGK1, PHACTR4, PHAX, PHC3, PHF12, PHF13, PHF20L1, PHF23, PHIP, PHLDA1, PHLPP1, PHLPP2, PIAS4, PICALM, PIGA, PIGS, PIGX, PIK3CB, PIK3R4, PIM2, PIN1, PIP4K2B, PIP4P2, PJA2,
PKD2, PLAG1, PLEC, PLEKHA2, PLEKHA3, PLEKHF2, PLEKHH1, PLEKHM2, PLPP5, PLRG1, PLXNA1, PLXNC1, PMEPA1, PNPO, PNRC1, PNRC2, POC1B-GALNT4, PODXL, POGK, POGZ, POLG, POLR1F, POLR2B, POMK, POMT1,
POU2F1, POU3F2, PPA2, PPARD, PPIF, PPM1G, PPM1L, PPP1R10, PPP1R14A, PPP2R3A, PPP2R5E, PPP3CA, PPP4R3A, PPP4R3B, PPP6C, PPP6R1, PPTC7, PRAG1, PRDM2, PRDX6, PREPL, PREX1, PRICKLE2, PRKAA1, PRKACB,
PRMT1, PROSER1, PRPF3, PRPF40A, PRPF8, PRXL2B, PRXL2C, PSAP, PSAT1, PSEN1, PSMB4, PSMD1, PSMD10, PSMD11, PSMD9, PSME4, PSMG2, PTBP2, PTER, PTGFRN, PTGS2, PTK2B, PTK7, PTOV1, PTPA,
PTPN1, PTPN11, PTPN14, PTPN4, PTPRA, PTPRD, PTPRF, PTPRG, PTPRJ, PUM2, PURA, PURB, PXMP2, PXN, PYGB, PYGL, PYGO2, QARS1, QKI, QSER1, QSOX1, RAB10, RAB11FIP2, RAB12, RAB18,
RAB1B, RAB21, RAB22A, RAB30, RAB34, RAB3GAP1, RAB3GAP2, RAB3IP, RAB40B, RAB5C, RABGAP1, RAC1, RACGAP1, RAD21, RAD51C, RALGPS2, RANBP6, RAP1B, RAP2C, RAPGEF6, RASA1, RASD1, RB1CC1, RBBP5, RBBP6,
RBIS, RBM12B, RBM15B, RBM26, RBM33, RBM47, RBM5, RBPJ, RBSN, RC3H1, RC3H2, RCOR1, RECK, REEP3, REEP4, REL, RELCH, RERE, RETREG2, RETREG3, REV1, REV3L, RFWD3, RFX7, RHOB,
RHOC, RICTOR, RIF1, RIMBP2, RIOK2, RIOX2, RLIM, RMND5A, RMND5B, RNF103, RNF11, RNF139, RNF167, RNF19A, RNF2, RNF213, RNF31, RNF44, RNMT, RNPEP, RNPEPL1, RO60, RORA, RORB, RP2,
RPA2, RPAP1, RPF2, RPL5, RPN1, RPRD2, RPS6KA5, RREB1, RRM2B, RRP1B, RSBN1L, RTCA, RTN3, RXRA, S100PBP, S1PR2, SACM1L, SAE1, SAFB, SALL1, SALL4, SAMD8, SAMD9L, SASH1, SAV1,
SBF2, SBNO1, SBNO2, SC5D, SCAMP2, SCD, SCML1, SCML2, SCN1B, SCN2A, SCO1, SCRN1, SDC4, SDCBP, SDHA, SEC11A, SEC16A, SEC22A, SEC23A, SEC23B, SEC24C, SEC61G, SEH1L, SEL1L, SEL1L3,
SEPTIN10, SEPTIN2, SEPTIN9, SERINC1, SERP1, SERPINB9, SESN1, SESN2, SESN3, SESTD1, SETD1B, SETD2, SETD5, SF1, SF3B1, SF3B3, SFXN1, SGCB, SGMS2, SGSM2, SH3BP4, SH3PXD2A, SH3RF3, SHANK2, SHC1,
SHCBP1, SHOC2, SIK1, SIK2, SIK3, SIN3A, SIRT1, SIX4, SKA2, SKI, SKIDA1, SKIL, SKP1, SLA, SLAIN2, SLC10A3, SLC11A2, SLC12A2, SLC16A10, SLC16A7, SLC17A5, SLC1A3, SLC20A2, SLC23A2, SLC25A3,
SLC25A32, SLC25A36, SLC25A37, SLC25A43, SLC25A44, SLC25A5, SLC2A1, SLC30A7, SLC35A3, SLC35E1, SLC35F5, SLC38A1, SLC38A2, SLC39A6, SLC41A1, SLC44A1, SLC44A2, SLC45A4, SLC4A7, SLC4A8, SLC50A1, SLC6A6, SLC71A1, SLC7A5, SLCO4A1,
SLF2, SLIRP, SLMAP, SMAD5, SMARCAD1, SMARCC2, SMCR8, SMG1, SMIM13, SMIM30, SMPD1, SMURF2, SMYD5, SNAP29, SNAPIN, SNN, SNRNP200, SNRNP70, SNTB2, SOAT1, SOCS1, SOCS3, SOCS5, SOCS6, SON,
SORL1, SOX4, SOX9, SP1, SP4, SP8, SPART, SPATA13, SPATA2, SPEN, SPG11, SPIN4, SPIRE1, SPOPL, SPRED1, SPRED2, SPRING1, SPRY4, SPRYD7, SPTBN1, SPTLC2, SPTY2D1, SREBF1, SRPRB, SRRM2,
SRSF1, SRSF10, SSH2, ST3GAL6, STARD13, STARD7, STC2, STIM2, STIMATE, STK26, STK38, STOM, STRN3, STT3A, STX12, STX16, STX6, STXBP1, STXBP5, SUDS3, SUMO2, SUN1, SUPT16H, SUPT4H1, SUSD6,
SVIL, SYBU, SYDE2, SYNCRIP, SYNE1, SYNE2, SYNJ1, SYT1, SYT4, SYTL4, TACC1, TAF2, TAF4, TAF5L, TAGLN2, TANC1, TANC2, TAOK1, TAOK3, TARDBP, TASOR2, TATDN2, TATDN3, TAX1BP1, TBC1D10B,
TBC1D22A, TBC1D24, TBCEL, TBL1X, TBL1XR1, TBP, TCERG1, TCF7L1, TCF7L2, TCTN1, TDRP, TENT2, TENT4A, TES, TESK2, TET3, TFB1M, TFCP2L1, TFPI, TGFB2, TGFBR2, TGFBRAP1, TGOLN2, THBS1, THOP1,
THUMPD3, TIMM23, TIMM50, TLE3, TLN1, TM4SF1, TMBIM1, TMED2, TMED4, TMED5, TMED7, TMED8, TMEM109, TMEM121B, TMEM165, TMEM167A, TMEM167B, TMEM170A, TMEM170B, TMEM179B, TMEM214, TMEM245, TMEM250, TMEM267, TMEM45A,
TMEM50B, TMEM54, TMEM59, TMEM9B, TMOD3, TMPPE, TMTC1, TMTC2, TMX3, TNFRSF10B, TNFRSF21, TNIK, TNIP2, TNKS, TNPO1, TNPO3, TNRC18, TNRC6B, TNRC6C, TOB2, TOGARAM1, TOMM34, TOMM70, TONSL, TOR1A,
TP53INP1, TPI1, TPPP, TPX2, TRAF7, TRAK1, TRAM1, TRAM2, TRAP1, TRAPPC10, TRIB1, TRIM23, TRIM26, TRIM28, TRIM3, TRIM33, TRIO, TRIP10, TRIP12, TRPS1, TRRAP, TRUB1, TSC1, TSC22D2, TSHZ2,
TSPAN14, TSPAN17, TSPAN9, TSPYL2, TSPYL4, TTC17, TTF2, TTI1, TTLL12, TUBB, TUBB4B, TUBG1, TUBG2, TWF1, TXLNA, TXLNG, TXNDC15, TXNIP, TXNRD1, TYW1, UBASH3B, UBE2A, UBE2B, UBE2D3, UBE2G1,
UBE2H, UBE2K, UBE2N, UBE2R2, UBE2V2, UBE2W, UBE3A, UBE3C, UBE4A, UBN2, UBP1, UBR3, UBR4, UBR5, UBXN7, UCK2, UCP2, UEVLD, UGDH, UHMK1, UMPS, UNKL, UPF1, UQCR11, UQCRB,
URB1, USP14, USP15, USP2, USP22, USP3, USP31, USP32, USP33, USP34, USP37, USP42, USP6, USP9X, UTP25, UTRN, VAMP3, VANGL1, VAT1, VCPKMT, VHL, VKORC1L1, VLDLR, VMP1, VPS13C,
VPS35, VPS50, VPS54, VTI1A, VTI1B, WASF2, WASL, WBP11, WDR20, WDR26, WDR47, WDR59, WDR75, WDTC1, WEE1, WIPF2, WRNIP1, WSB1, WSB2, WTAP, XKR8, XPNPEP3, XPO4, XPO5, XPO6,
XRCC5, XRN1, YEATS4, YIPF1, YIPF4, YIPF6, YOD1, YTHDF1, YWHAB, YWHAE, YWHAG, ZBED3, ZBED6, ZBTB10, ZBTB14, ZBTB2, ZBTB20, ZBTB21, ZBTB37, ZBTB4, ZBTB41, ZBTB44, ZBTB7A, ZBTB7B, ZC3H7B,
ZC3HAV1L, ZCCHC14, ZCCHC24, ZDHHC20, ZDHHC23, ZEB2, ZFAND5, ZFC3H1, ZFHX3, ZFP36L2, ZFP91, ZFR, ZFX, ZFYVE26, ZFYVE9, ZMIZ2, ZMPSTE24, ZMYM3, ZMYM4, ZNF107, ZNF12, ZNF121, ZNF142, ZNF148, ZNF207,
ZNF24, ZNF25, ZNF264, ZNF275, ZNF282, ZNF292, ZNF367, ZNF451, ZNF484, ZNF503, ZNF514, ZNF532, ZNF562, ZNF605, ZNF609, ZNF613, ZNF638, ZNF644, ZNF652, ZNF654, ZNF671, ZNF672, ZNF678, ZNF737, ZNF827,
ZNF865, ZNFX1, ZSCAN25, ZZEF1

Targets supported by HITS-CLIP, PAR-CLIP, qCLASH (29):
SLAIN1, AGO2, HSPA8, SNX27, SNX5, UBQLN1, PTEN, ZFP36, ANKRD33B, WNK1, LTAP1, FN1, VPS37B, SMC4, PTPN12, EIF4A2, PAN3, MT-ND4, KDM2A, SFT2D2, BHLHE40, ADSS2, CC2D1B, SECISBP2L, SPTSSA,
PLK2, PTBP3, FOSL1, WDR45B

Targets supported by HITS-CLIP, qCLASH (10):
- BRD10 (bromodomain containing 10)
- MT-CO1 (mitochondrially encoded cytochrome c oxidase I)
- NABP1 (nucleic acid binding protein 1)
- TAF4B (TATA-box binding protein associated factor 4b)
- SUZ12 (SUZ12 polycomb repressive complex 2 subunit)
- IGFBP3 (insulin like growth factor binding protein 3)
- ARMC10 (armadillo repeat containing 10)
- ESYT2 (extended synaptotagmin 2)
- STT3B (STT3 oligosaccharyltransferase complex catalytic subunit B)
- WDR11 (WD repeat domain 11)

Targets supported by PAR-CLIP (1009):
TRPM6, INTS14, RTTN, PEF1, CCT3, HOXA1, PCNX2, GRIN2D, TRAK2, SOS1, PLEKHB2, RFTN1, CCN1, REPIN1, COX7C, NDUFV3, FCHSD2, TEX261, EXD2, RANBP17, MREG, POT1, COBLL1, BUD23, ATF6,
IKZF5, SLC39A10, PIGG, MRPL35, CDKN1B, DUSP9, RASSF8, DAPP1, RHOA, PHKB, RNF38, NUP42, ZSWIM8, VCF1, CYP1B1, CLUH, GABPB2, PLK3, HOXA5, USP36, ENSG00000204422, FBXO46, ABHD17B, BRWD1, RHBDF1,
TBX19, TBC1D16, SLC52A2, HDAC5, LAD1, RNF24, SART1, CELF5, ROCK2, ADGRG1, HDAC11, WDR44, MICAL2, ENSG00000284292, ZNF283, PIGO, MYLIP, PVR, NRTN, TIPE1, SDF2, KRT8, LAMA3, ZNF776, FBXL5,
PARD6B, RFC2, PABIR3, WNT3A, RUNX1, CLMB, DPH6, PCDH15, ZNF217, IFT46, DBNDD2, TEP1, KRABD2, ZNF443, ACHE, HPRT1, HDDC2, CDCA3, STK36, RAB9A, MCCC1, AKAP10, ST3GAL3, CD68, CENPH,
RALGPS1, KRT81, XPO1, ZNF544, MTDH, CPPED1, TJAP1, LETMD1, BCL2L11, CENPX, LPCAT3, DDB1, CIC, KCTD15, SYNJ2, MRPL17, SINHCAF, ZDHHC11, ITPKB, IL2RG, HDGF, MAGEA6, CCNG1, LARP1, NGDN,
WBP1L, SLC39A13, MSRB3, MZB1, SLFN11, LATS2, C1QTNF6, PML, AP1M2, PIGT, IFIT2, PPP1R15B, SLC38A10, VMO1, TRIM38, FAM13A, DNAJC5G, IL2RB, TERF2, FGD6, RNF146, MAD2L2, PBLD, RPP40, RAVER1,
LPIN1, QTGAL, KMT5A, RNASEH2B, PTPN22, PTDSS1, ADAM19, DMTN, TPGS2, HGS, ZNF804A, CHMP7, TSEN54, METRN, IMP3, MAP7D1, PLCB3, TUT1, RYK, ABCC2, SPNS1, CFAP410, ACIN1, FAM89A, SLC25A23,
NKAPD1, GSE1, GCC1, NRG1, BNIP1, NUCB2, ABCA12, ZNF394, SNX2, NRGN, COG1, RETSAT, GTF2F1, CDCP1, NCK1, AVPI1, SSR1, PLPP1, RAC2, SWSAP1, VPS41, RHOF, KICS2, GDPD5, KIRREL1,
SLC30A8, RPL7A, PRPF18, CBX2, EMC3, TMEM123, DDB2, SNX25, THRA, TENT5A, RAB11FIP1, MXD3, AMIGO2, CCDC32, SETD7, ELOVL4, S100A14, H2AZ2, RABGEF1, KDELR2, EHF, POLRMT, TRIP13, KIAA1143, TOB1,
ELMO2, ANTXR1, RXFP1, PHF21A, PRKX, PSMF1, MAP3K20, PTCD2, TMCC3, ZNF714, SLC35A4, PARP4, SPINT1, KPNA3, PIGZ, ZNF45, PPP2R2A, KIF18A, MYRF, MMACHC, CPM, FKBP11, TTC7A, EDARADD, USF3,
STK35, TRIM32, MAZ, WHAMM, TRIM59, SRC, UTY, SP100, GCA, BUD31, ORC3, TTC31, HINT2, ELFN2, ITGA3, TRMT13, ATAD1, THAP4, PFN2, ITPRIP, ZMYND8, MECP2, SETD4, DGAT1, STEAP3,
MTBP, SLC35B4, ADGRL1, LIMD1, SERTAD2, ZNF584, KCTD21, CRAT, FANCD2, CDCA8, USP13, CPOX, TMED1, TRIM25, CCDC134, STMP1, IQCC, CAD, ATG16L1, SPHK2, TRPC5OS, NFATC1, MAP3K6, IL15, AIMP1,
PTPRN, RAE1, FOXP2, CA13, CNTNAP2, IFT70B, MDH2, NTN1, EMC7, SAR1B, PCDHA5, IFI44L, TTC33, TNFRSF6B, OR1B1, BRD9, FARP2, E2F2, CDKN2AIP, POPDC2, ZDHHC9, AAR2, LLGL1, AZIN1, RTN4,
PXYLP1, RPRD1B, HACD4, ZNF473, COL9A3, SNRPD1, SLC46A1, FGF11, ZNF3, SNAP23, FBXO7, TYW1B, NACC1, ZNF586, TDRD7, TEAD3, OSBPL9, SCNM1, RDX, ZNF384, IST1, KANK2, CHURC1, ERLEC1, SSR3,
MRPL36, ARF1, CLDN11, TNC, METRNL, C11orf98, CEP15, LMAN2, VGLL4, ARMC8, FBXL19, MYEOV, NFE2L1, GPATCH2, PYCR1, LEPROTL1, LGALS1, DNAJB9, MYG1, MAGEB2, PIK3AP1, TSLIG3A, SPINDOC, PSMD8, SACS,
IL12A, DNAJC19, SLC4A2, MS4A1, SOX12, PRDM1, ALG11, ERCC2, PELP1, SUFU, EGLN3, DCTD, GPRIN3, RABEP1, TPD52, RPL41, KAT7, NLGN3, ZNF43, TMEM184A, KLHL28, COQ10A, TRMT61A, JCAD, YWHAH,
CHCHD10, HIBCH, RIPK4, PLXNB1, DAZAP2, MMRN1, MOGS, RPS4Y1, SGPL1, YBX1, TBX15, FAM234A, DAB2, PLSCR3, SNED1, ABCA2, FIGN, PPP1R21, CCT5, CENPE, CDR2L, PDE12, ZNF260, TLL2, PRPF19,
STMN1, SYVN1, NEIL3, SPCS1, RAD1, PSMC3, MTHFR, ZNF800, YKT6, H3-3B, ZNF670, AMMECR1, ARMC6, NDUFA5, TAPBP, CENPP, MAF, B4GALNT3, GSR, ARHGEF5, GPR180, SMYD2, USP26, ANP32E, THY1,
TMEM181, KSR1, MEGF8, RERG, ZMAT3, TBCCD1, NR1D1, PRDM11, PRRG4, TNFRSF11A, ZNRF3, LIMA1, AHNAK, GPR183, ID2, NSMCE3, CMPK1, ARHGEF18, MCU, CPNE5, NIBAN1, ROGDI, CLNS1A, NBR1, ECHS1,
KCNS1, GPT2, MON1B, HAS3, MRPS25, GYS1, RAB11FIP5, XYLT2, FBXO10, FXR1, CBX7, GPN3, G6PD, ARFGAP1, TAF7, PAX6, MFGE8, MTFR2, DAB2IP, SNTB1, PKNOX1, FZD8, USP49, RSL24D1, ABCA13,
H3-5, KMT2E, ASF1B, HSP90B1, AP4B1, EXOC7, IQGAP3, MPDU1, ZMYND19, SRSF3, ZNF408, SEMA7A, P3H2, MED7, SCAF8, TAOK2, KLHL11, SPATS2, ZNF587B, BCL3, BACH1, PSMD12, IQSEC1, KLC1, QTRT2,
SPOP, MAPK8IP1, SLC48A1, APELA, ENSG00000270299, ZNF614, CNNM3, FOXK1, RUFY2, CARD11, ARID1A, TIFA, KLHL21, PCDHGA12, WDR82, MIOS, UBE2I, SPECC1, GPC1, FBLN5, IDH3A, NKIRAS2, SGTA, GID8, AGRN,
TSEN34, APOL6, SLC35A2, PLEKHA8, ARPC5, NFIA, HELB, ZNF280B, SEC11C, FAM50B, CTSS, LRP10, HMGCR, EMB, TUBGCP2, ITPA, TBKBP1, ACTMAP, CCNG2, AP1B1, SNAPC2, KIF20A, CXCL6, MTF1, VCL,
ZNF680, PCNX4, PGAP2, TNNI1, CEBPZOS, NECAP1, EPPK1, CMC2, REST, NIBAN2, ILRUN, ZNF845, CSF2RB, PRMT2IP, ANKS6, PHOSPHO2, FKBP1A, ABHD12, NMNAT3, EXPH5, ATOSB, GINS1, ZNF791, ATP6V1D, PFN1,
INTS10, MAP7D2, MAP2K3, WNT7B, ATG5, SFXN5, SLC41A3, TMEM184C, EXTL3, DDX10, UROD, APP, DLG1, RAB11A, POU2AF3, DIS3L, ANAPC15, PPP2R5D, LACTB2, RBBP7, CDC25A, LIMS1, BAZ1A, H2AX, CAAP1,
GLRX5, SZRD1, NTS, SEPTIN11, RAD54B, BUB1B, PCDHA10, SAMD10, MPHOSPH9, BCORL1, ZNF524, NUP214, COMT, TMEM9, ZNF195, PPHLN1, ALG5, PLCG1, NDC80, ZDHHC21, PLIN2, SLX4, SRA1, AKAP8, BASP1,
ZKSCAN1, ZNF74, TGFB1I1, CAST, NCAPG2, PLD2, FST, ESYT1, VAV2, TOR1AIP2, RBCK1, ACOX1, EXT1, CAV2, PAWR, RBM15, CBR4, SNX9, MBIP, ACKR3, CCDC183, C12orf75, SIGMAR1, SNX8, PIP5K1C,
TERF2IP, PPM1B, UBE2D2, RPS11, PARPBP, FANCC, MTHFD2L, TMBIM6, ELOC, USP44, RTN4RL2, MSC, AKR1A1, BCAM, MED16, LPCAT1, POLDIP2, CD101, TRIM8, UBTF, TRPC3, SIRT7, RTN4RL1, GNL2, RXRB,
WDR37, TRMT1, ALPK3, GPATCH3, ITGAE, POLR1A, ZBTB25, CTTNBP2NL, TSG101, SOX13, RAF1, SRCIN1, TMEM127, TMEM177, MEF2D, COL2A1, TMEM182, THAP1, SCAP, FBRS, MEX3C, FCGRT, WDR81, HLA-DRB5, BCLAF3,
MFN2, FBRSL1, SLC35A1, INTS1, TUBA4A, SIDT2, PFKFB4, IVD, FICD, TSHZ3, KLHDC7B, TUBA1C, CDIP1, SH2D2A, PYCR2, NUP54, RUNDC1, MYO1C, SAMD4B, MXI1, NEK6, POLR2F, CRK, DBN1, DDX3X,
OSBPL2, ANKRD10, ZNF507, TBX20, CR2, BLZF1, THRAP3, LEFTY1, RDH10, ATF7, RB1, MOB1B, ANAPC5, PHLDA3, PCDHGB6, PAQR4, PIK3C2A, MED12L, SYPL2, CYP2U1, SNX13, HBS1L, FOXK2, CSNK2B, PLEKHG3,
PTRH2, CHMP2A, PA2G4, BBS10, HLX, CCNL1, ZNF431, TXNDC17, BOD1L2, TAF9, MXD1, MCL1, SYT6, SEC61A1, CLDN7, SPN, HBE1, ZNF529, TNRC6A, NCLN, TRIM4, SLC1A5, TFAP2A, PUF60, LYPLA1,
SSH1, WASF1, TENT5C, RPE, CLSTN1, CDC20, SSU72, ACADM, GSDME, POU2AF1, MRPS11, PCGF2, CFAP20DC, MRPL43, DNTTIP2, NCBP2, UBE2Q1, WNT10B, CYB561A3, B4GALNT1, METAP1, SMG9, WDR33, ZNF710, DPH3,
GABRQ, LIF, PIGW, CLCN7, EFHD2, UAP1L1, CISD2, MAB21L1, SNX17, SCIMP, AEN, NUDCD2, FZD2, RTRAF, CAMSAP1, SEC14L4, ATOSA, AHR, TACO1, ATP13A3, HYCC1, PER1, SEMA3A, USP12, ZBTB38,
SRPK1, RIT1, CASP9, FYB2, HNRNPA1, TBX3, TCN2, EIF3I, KIF18B, TNFSF4, WNT10A, CREBZF, IPO13, MMP15, ADAM15, CAMKK2, UBE2D1, C2orf69, TOP3B, GALNT1, ETV6, ZEB1, PARP1, POMT2, PLEK,
NRBP2, DLL3, MRPL47, PCIF1, RAB14, CBFB, RSU1, MOB3A, PLOD3, SMIM5, TOR2A, RNF149, MANF, CD164, YY1, LLPH, CGGBP1, VPS51, TNFRSF12A, CPNE1, STAG2, FBXL3, WDR6, RTN2, PRSS8,
CLTA, TRAPPC14, AGGF1, BCCIP, UBL5, MED21, CD83, SLC16A6, ZYG11A, SHKBP1, IRF1, PEX2, DKC1, TMEM138, WDR73, SCAMP4, TTK, TFIP11, ENSG00000282988, OSBP2, SLC39A9, MRPL13, TP53, NFIC, RPL35A,
ATP13A1, CPSF7, BCL11A, RALYL, TCAP, UBXN2B, NUDCD1, DUSP3, GBA2, NECTIN1, C1orf210, TIGAR, CORO7, CD93, SRP68, CNOT12, SGTB, ANP32A, AHRR, FTH1, ASB1, MAST3, ZNHIT3, SATB2, USP20,
ATXN7-1, WDR18, PLXNB2, N4BP1, PSPH, JAK2, PTPDC1, DGKZ, ADM, SMARCE1, PDGFB, CDR2, SERINC3, ERCC6L2, ZNF213, NDEL1, CLN6, SELENOH, ADIPOR1, LY6E, CLSPN, DHPS, ENSA, LUC7L2, BAG1,
BNIP3, FAM81A, SLAMF7, RUNX3, MAP2K6, MYCBP, ACTB, DEPP1, UFL1, C4orf33, SEMA4D, N4BP3, BRPF3, SDC1, ADGRE5, ANO5, MUC5B, SIAH1, MIEF1, AK2, RPL8, REXO1, KBTBD8, ZNF708, TMX2,
USF1, TECR, RPP14, GPR15, FYTTD1, MTRF1, URGCP, SEC13, UBC

Targets supported by PAR-CLIP, qCLASH (2):
- MARF1 (meiosis regulator and mRNA stability factor 1)
- MT-ND5 (mitochondrially encoded NADH dehydrogenase 5)

Targets supported by qCLASH (8):
CNBD1, EPB41L4A, INTS4, MT-ND2, PIP5K1A, RPS27, RRAS2, SHMT2
